Organism: Homo sapiens
Source: Harmonizome
Gene-disease associations curated from genetic association studies

## neurodevelopmental psychiatric disorders
disease cluster belonging to disease group psych (Genetic Association Database)
Genes: DLX2, EN1, FOXP2, HOXA1, OTX1

## atherosclerosis, carotid
disease cluster belonging to disease group cardiovascular (Genetic Association Database)
Genes: CCL2, NOS3

## posttraumatic stress disorder.
An anxiety disorder which results from a traumatic experience that results in psychological trauma. (Human Disease Ontology, DOID_2055)
Genes: DRD2

## two-hour glucose challenge
disease cluster belonging to disease group metabolic (Genetic Association Database)
Genes: ADCY5, GCKR, GIPR, TCF7L2, VPS13C

## sleep apnea syndromes
Genes: ADRB3, TNF

## hypertension; benazepril
disease cluster belonging to disease group unknown (Genetic Association Database)
Genes: PRCP

## attention deficit hyperactivity disorder; reading disability
disease cluster belonging to disease group psych (Genetic Association Database)
Genes: ADRA2A

## fatty liver; hepatitis
disease cluster belonging to disease group metabolic (Genetic Association Database)
Genes: ADRB3, APOE, HFE, IL1B

## atherosclerosis; calcinosis;
disease cluster belonging to disease group cardiovascular (Genetic Association Database)
Genes: NUMB

## chronic glomerulonephritis
disease cluster belonging to disease group renal (Genetic Association Database)
Genes: ACE, AGT, AGTR1

## cicatrization; kidney diseases; urinary incontinence
disease cluster belonging to disease group unknown (Genetic Association Database)
Genes: ACE

## delirium; postoperative complications
disease cluster belonging to disease group psych (Genetic Association Database)
Genes: APOE

## substance use
disease cluster belonging to disease group other (Genetic Association Database)
Genes: DRD2

## ewing's sarcoma
A bone cancer that has_material_basis in neural crest cells derived_from undeveloped, undifferentiated neuroectoderm. (Human Disease Ontology, DOID_3369)
Genes: FLI1

## atherosclerosis; angina
disease cluster belonging to disease group cardiovascular (Genetic Association Database)
Genes: NOS3

## limbal stem cell graft
disease cluster belonging to disease group unknown (Genetic Association Database)
Genes: IL6, TNF

## atherosclerosis; cardiovascular diseases; inflammation
disease cluster belonging to disease group cardiovascular (Genetic Association Database)
Genes: CCR5

## dementia; supranuclear palsy, progressive
disease cluster belonging to disease group psych (Genetic Association Database)
Genes: GRN, MAPT

## alcohol dependence; alcoholic psychosis
disease cluster belonging to disease group chemdependency (Genetic Association Database)
Genes: SLC6A3

## attention deficit disorder; seasonal affective disorder
disease cluster belonging to disease group psych (Genetic Association Database)
Genes: HTR2A

## sleep disorders, circadian rhythm
Genes: CSNK1E, PER3, SLC6A4

## radiographic osteoarthritis of the knee
disease cluster belonging to disease group other (Genetic Association Database)
Genes: ESR1

## fatigue; neoplasms; sleep disorders
disease cluster belonging to disease group cancer (Genetic Association Database)
Genes: IL6, TNF

## carcinoma, hepatocellular;
Genes: XRCC3

## diabetes, pancreatic
disease cluster belonging to disease group metabolic (Genetic Association Database)
Genes: SPINK1

## atherosclerosis; carotid stenosis
disease cluster belonging to disease group cardiovascular (Genetic Association Database)
Genes: CCL2, CCL5, CCR2, CCR5, CXCL12

## atopy and influence the signal transduction
disease cluster belonging to disease group other (Genetic Association Database)
Genes: IL4R

## ulcerative colitis; inflammatory bowel disease
disease cluster belonging to disease group immune (Genetic Association Database)
Genes: NFKB1

## autistic disorder
An autism spectrum disorder that is characterized by symptoms across all three symptom domains (communication, social, restricted repetitive interests and behaviors), delayed language development, and symptom onset prior to age 3 years. (Human Disease Ontology, DOID_12849)
Genes: AUTS2, MACROD2, PPP2R5C

## wet macular degeneration
A form of RETINAL DEGENERATION in which abnormal CHOROIDAL NEOVASCULARIZATION occurs under the RETINA and MACULA LUTEA, causing bleeding and leaking of fluid. This leads to bulging and or lifting of the macula and the distortion or destruction of central vision. (Experimental Factor Ontology, EFO_0004683)
Genes: TNF


Collection: GAD Gene-Disease Associations
